# vesicle fusion with Golgi apparatus

Organism: Mus musculus
Source: Gene Ontology annotations
Aspect: biological process
Evidence codes: IBA biological aspect of ancestor; IEA electronic annotation; ISO sequence orthology; ISS sequence or structural similarity

The joining of the lipid bilayer membrane around a vesicle to the lipid bilayer membrane around the Golgi.

Genes annotated directly (5):
- Bet1 (Bet1 golgi vesicular membrane trafficking protein): involved in, IBA; ISO
- Stx5a (syntaxin 5A): involved in, ISO
- Uso1 (USO1 vesicle docking factor): involved in, IEA
- Vamp7 (vesicle-associated membrane protein 7): involved in, IBA; ISO
- Vti1a (vesicle transport through interaction with t-SNAREs 1A): involved in, ISS; IBA; ISO

Genes annotated directly: involved in, IBA (5):
Yipf5, Yipf7, Sec22b, Yipf4, Vti1b

Identifier: GO:0048280
Parent terms: is a vesicle fusion; is a Golgi organization; part of Golgi vesicle transport
